Gene set: Nystagmus
Species: Homo sapiens
Database: Harmonizome dataset DisGeNET Gene-Disease Associations
Description: Rhythmic, involuntary oscillations of one or both eyes related to abnormality in fixation, conjugate gaze, or vestibular mechanisms. (Human Phenotype Ontology, HP_0000639)
Link: https://www.disgenet.org/browser/0/1/0/C1839580
Set type: disease
Association: gene-disease associations curated from genetic association studies
Measurement: genetic association by data aggregation from genome-wide association and other genetic association studies

Genes (842):
SLC25A4 EXT2 IDH3B YAP1 POMGNT1 KIF2A FANCE MRE11 NCAPG2 ECHS1 ERCC3 IFT140 BRAT1 PHF6 NTRK2 SLX4 NDUFV1 CHN1 DHCR7 MOCS2 NOP56 TAT KCNK4 XRCC1 CLP1
OCA2 NOX3 ESCO2 TMEM237 GRID2 UBE3B DNM1 SMARCB1 PEX14 A2ML1 NDUFS1 RASA2 PDXP DUSP6 NT5E CRYBB1 ATXN7 PRCD SON OPN1MW PRPF31 CRIPT ARMC9 REPS1 PROK2
ATP1A3 BRIP1 KISS1R SLC24A1 ATP5F1A PHGDH MAP2K1 RFC2 WARS2 KDM6A SLC25A1 DPF2 L1CAM SPRY4 GPR179 LIG4 HEXB RNASEH2A SCN2A DCX BBS4 EIF2S3 SLC45A2 ARHGEF18 EFNB1
SNX10 HDAC8 GNAS NAXE TIMMDC1 DARS2 MTPAP ERCC1 KLHL7 NSD2 PARS2 KIZ RNF138 BBS5 SLC17A5 MMACHC SIX6 GNAT1 RIT1 MC1R OGT CERKL SLC39A8 SLC12A6 HECW2
KCNC3 OFD1 PDZD7 POLR3A FANCB PRKN L2HGDH KIDINS220 NDUFA12 NSD1 CEP120 SGSH PDP1 INPP5E PEX26 IFT43 LRMDA NRAS DHCR24 RUNX2 SIL1 CEP41 NPHP1 FGF14 BBS12
MAG SAG PTPN22 FANCG PRSS12 SRY FDXR SLC5A7 PEX11B RHO RP2 ADGRB2 AGBL5 DARS1 NAA10 MT-ND4 MRPS34 MVK SALL4 KRAS LRP4 AGK CACNA2D2 KCNA2 TACR3
XRCC2 PRPF8 TOPORS SRD5A3 TCTN1 SLC29A3 ELOVL4 CLPB PIK3R5 SOS1 LETM1 PLK4 TDP1 LYST ADD3 FRMD7 PEX19 CBLL2 FSCN2 PORCN FOXC1 GTF2H5 SIM1 ARX RP1
TYRP1 KCND3 FOXG1 RD3 NARS2 CPLX1 NDUFAF3 FOXRED1 NDUFB10 LIPT1 NDUFV2 PHF21A ARL2BP RAD51 BUB1B FANCI FLRT1 SLC25A20 NUBPL SEPSECS UCHL1 HPS1 TRIM32 TYR SOX4
KCNAB2 CRYAA BBS1 USP45 TRAK1 GALC BRCA1 MOCS1 ABHD5 PRDX5 BDNF MBNL3 AARS2 YARS2 POU3F4 ADGRG1 ADPRS NDUFAF4 FGF12 NDUFAF5 PLD3 DKK1 SKI FANCL KIAA1549
CRB1 CNGA3 CRYBB2 MPLKIP SOST ARV1 SLC9A6 PEX7 IMPG2 SLC38A8 POLG RORA IFT88 PLA2G6 DHX38 CABP4 RERE EEF1A2 FAM149B1 NDUFA2 USP8 TMEM126B ERCC5 ABHD12 MPV17
NEK2 PHIP ANTXR1 SLC35A1 TTR PRDM16 NDUFS2 COXFA4 GNB5 SMC1A NR2E3 ZNF423 PRPF4 SOS2 VAMP1 MT-ATP6 PMPCA RAP1A SAMD9L TUB LRAT SCAPER ELN HPS3 DIMT1
RPE65 WDR48 ATP1A2 NDUFA11 ERCC4 WDR11 IQCB1 ARID2 RNF113A SCN3A CA4 SOX11 TPP1 PNPLA6 NDP KIF5A RNF216 MKS1 BMP4 PLP1 SPTBN2 ROM1 COL18A1 ATP6V1A KCNMA1
NT5C2 NDUFAF1 CNNM4 CNGB3 TUBGCP6 FOXP1 SYNGAP1 ZFYVE26 VLDLR AP4E1 COG4 SLC19A3 PPP3CA CC2D2A HCN1 ARNT2 MTRR DNM1L KIF11 ERCC6 IFT52 UBE2T TRIM44 MT-ND6 CCDC141
VPS13D HGSNAT FGF17 SPG11 INPP5K PRPS1 MMADHC WFS1 PRPF6 GTF2I ATP2B3 SACS SLC6A19 FXN ATP13A2 ITPR1 FOXE3 ATF6 ATP6V1E1 PHYH PNPT1 ABCA4 ARHGEF2 SMARCA4 RBP3
ADAR ALMS1 CRYBA4 TNFRSF11A NECAP1 SYNE1 TTBK2 STUB1 COQ8A MAF SETD5 COX8A CACNA2D4 RFWD3 ATXN2 CACNA1B CAV1 PEX2 WDR73 DGUOK NIPBL RAF1 BBIP1 TMEM231 DHDDS
IFT54 ATM SETX AHR SDHA NDUFB3 TWNK ERG MAN2B1 IARS2 EPG5 SDHAF1 PEX1 SPAST AP3B1 AIPL1 NDUFAF2 XRCC4 SCN1A EBP GABRD CLIP2 MERTK MCOLN1 SLC52A2
AGTPBP1 ARID1B MICOS13 FGFR1 SRCAP ROGDI MAFB NDUFA6 CRYGC IFT27 PRNP NALCN GFM1 KATNIP RPGRIP1L EEF2 NDUFA1 NKX6-2 LCA5 RFC1 BBS7 COL13A1 AP3D1 HYLS1 PIGS
RDH12 RGR HS6ST1 PRKD1 CASK RPGRIP1 SLC18A3 CPLANE1 LONP1 SIN3A TMEM67 LMNB1 NDUFA9 GTF2E2 SNRNP200 OPA3 TTC8 PRPF3 RRAS MUL1 EPRS1 ANOS1 SLC19A1 STS STX16
PLAA NMNAT1 NDUFS3 IFT172 SQSTM1 TNFSF11 GTF2IRD1 MT-ND2 NANS NRL CNGA1 CEP78 OTX2 RAD51C IFT122 BAZ1B CRYGD BRCA2 TCTN2 SLC19A2 NDUFS7 LRIT3 RPIA SEMA3A BEAN1
NADK2 CHAT PMM2 H3-3A FGF8 HMX1 ATG5 LAMB2 PTHLH TBCK SYNJ1 HSPD1 KIF7 GUCY2D DPAGT1 PDE6B FMR1 HSD17B10 ATXN10 B3GLCT SLC25A24 TUFM GRM6 GDF3 MAGEL2
NAGA SMARCC2 TUBGCP4 TRPM1 FBN1 WHRN CFAP410 ATXN3 PIGN PCYT1A CACNA1F MYO9A GNAT2 KCNJ13 PIGT NR2F1 CFAP418 PRKCG DTNBP1 AHI1 SH3TC2 COL11A1 PAX2 MAPK8IP3 CACNA1A
SLC13A5 NSMF PDE6G ACO2 NHS SPG7 MAB21L2 BEST1 CTBP1 POLD4 DNASE1L3 IDH3A BBS10 SOX10 ST3GAL5 LY6E RUBCN OCLN NEU1 MT-ND1 GBA2 AIMP1 CLRN1 GDF6 ATN1
SPATA7 GLRX5 KIAA0753 MKKS CDHR1 RNASEH2B NDUFB9 PIGQ NEFL DPM1 ZNF408 SDHB PIBF1 RECQL4 MYO7A CTDP1 SLC25A46 CYP1B1 EXOC6B LYRM7 LZTR1 ANO10 SLC1A3 PEX5 NSUN2
PACS2 HTT FANCD2 SLC24A5 SAMHD1 ELP4 FCSK TMEM240 SYT1 CENPE RNASEH2C OPA1 XYLT2 HIKESHI ADAMTSL4 CEP104 MYO5A TBP IRF2BPL PROKR2 PEX13 UBE3A PDE6C SLC1A2 GNB1
FOXL2 SDCCAG8 RAB11B MT-ND3 GABRB2 ROBO3 REEP6 GAD1 BCOR KAT6B FLRT3 NUS1 BBS2 GJA8 PALB2 TTC19 FA2H CACNA1E BBS9 FAM161A CEP290 KIAA0586 GJC2 ALX4 PEX6
GAN SEMA3E ERCC8 PRRT2 APC SZT2 VWA3B ACTL6B APTX NINL WDR19 RAB18 MTRFR CACNB4 GJA1 PTPN11 ERMARD RARS1 MTFMT SLC35A2 FANCA RPGR ACOX1 FLG NYX
CLCN7 YWHAG RAD21 BRAF TINF2 MRAS ANKRD11 CNKSR2 DPYD TREX1 DLAT WDPCP THOC2 CSPP1 FANCC NDUFB11 NELFA MPDU1 PEX12 FEZF1 TFAP2A FSCN1 MT-ND5 KLC2 SLC4A11
CYFIP2 COQ2 ISCA2 ERCC2 HSD17B4 TACO1 CISD2 NDUFS4 NFIX PET100 MECR CDH3 UNC80 LIM2 SNAP25 IFIH1 FGFRL1 CCDC28B ALG13 ADSL SURF1 PAX6 MAP2K2 AARS1 ADGRV1
NDUFS6 COL25A1 KMT2A TBL2 CTNNB1 COX15 SALL2 MAK GRK1 VPS13A SLC33A1 ARL13B TCIRG1 CLTC HESX1 ZNF513 HIBCH IL17RD NDUFS8 COX10 LIMK1 OCRL NDUFAF6 WT1 ATAD3A
DEGS1 AP3B2 VHL ATXN1 GRIN2D SCO2 ALG2 SMPD1 ELOVL5 DCC SOX3 PDE6D KMT2D B9D1 PEX3 PEX10 SERPINI1 SLC7A14 BCS1L CHD7 IGBP1 FANCM EYS EXOSC3 GNB3
PCARE CRX WDR35 GABRG2 SMARCE1 MITF GMPPB TMEM216 LAMA1 TCTN3 GUCA1B AFG3L2 PEX16 RP9 ARID1A TUBB3 SCN8A SDHD STXBP1 MBTPS2 NDUFA10 KCNB1 SYT2 PDE6A AGRN
SOX2 EXOSC9 UBA5 HPS6 USH2A FRMPD4 CYP7B1 INS DNMT1 TTPA GDAP2 TUBB4A ASPA EDNRB COL2A1 NDUFA13 RAP1B CAPN1 TMEM106B TRAPPC6B MANBA HUWE1 SEMA4A FANCF TMEM138
TOE1 WWOX GJB1 POLE4 CLDN19 OPHN1 CLDN16 MAD2L2 ATXN8 LRP5 ATCAY LZTFL1 PURA PITX2 PDHA1 PACS1 IBA57 CNGB1 ABCB7 IFRD1 GPR143 TULP1 PRDX1 VPS13B ARL6
ARL3 OPN1LW SMC3 PROM1 GPAA1 ASAH1 XPA IMPDH1 SAMD9 PRPH2 LAGE3 NDUFB8 GRIA4 SLC2A1 RLBP1 OSTM1 ANK1
